GO term: mitotic G2 DNA damage checkpoint signaling
Species: Candida albicans SC5314
Database: Gene Ontology annotations
Description: A mitotic cell cycle checkpoint that detects and negatively regulates progression through the G2/M transition of the cell cycle in response to DNA damage.
Identifier: GO:0007095
Synonyms: G2/M transition DNA damage checkpoint; mitotic cell cycle G2/M transition DNA damage checkpoint; mitotic G2 DNA damage checkpoint; signal transduction involved in G2 DNA damage checkpoint; signal transduction involved in G2/M transition DNA damage checkpoint; signal transduction involved in mitotic G2 DNA damage checkpoint
Parent terms: is a mitotic DNA damage checkpoint signaling; is a mitotic G2/M transition checkpoint
Aspect: biological process
Evidence codes: IBA biological aspect of ancestor; IEA electronic annotation

Genes annotated directly (6):
- GIN1 (chromatin-modulating protein): involved in, IBA
- CAALFM_C208380CA (protein kinase activating protein): involved in, IBA
- HTA1 (Hta1p): acts upstream of or within, IEA
- MRE11 (MRX complex nuclease subunit): involved in, IBA
- MEC1 (protein kinase): acts upstream of or within, IEA
- BMH1 (14-3-3 family protein): acts upstream of or within, IEA
